Organism: Homo sapiens
Source: Harmonizome
Phenotype-causing gene mutations of human phenotypes from disease knowledgebases

tricuspid stenosis: ADAMTSL2, CHST3
  A tricuspid valve disease that is characterized by the narrowing of the orifice of the tricuspid valve of the heart. This causes increased resistance to blood flow through the valve. (Human Disease Ontology, DOID_4078)
abnormality of proteoglycan metabolism: GNPTAB
  An abnormality of proteoglycan metabolism. (Human Phenotype Ontology, HP_0004355)
median cleft palate: ALX3, LBR, PTCH1, SIX3, TGIF1
  Cleft palate of the midline of the palate. (Human Phenotype Ontology, HP_0009099)
increased intramuscular fat: LMNA
  An abnormal increase in the amount of intramuscular fat tissue. (Human Phenotype Ontology, HP_0008985)
pigmentation anomalies of sun-exposed skin: ERCC6
renal calcium wasting: CLDN16, CLDN19
  High urine calcium in the presence of hypocalcemia. (Human Phenotype Ontology, HP_0012637)
fingerpad telangiectases: ACVRL1, ENG
  Telangiectasia (small dilated blood vessels) located in the fingerpads at the tips of the fingers. (Human Phenotype Ontology, HP_0006107)
aplasia/hypoplasia of the bladder: MKS1
  Absence or underdevelopment of the urinary bladder. (Human Phenotype Ontology, HP_0010476)
hypoplasia of proximal radius: ATR
  Proximal radial shortening owing to a congenital defect of development. (Human Phenotype Ontology, HP_0006434)
migraine with aura: ATP1A2, CACNA1A, COL4A1, EDNRA, SCN1A, TNF
  A migraine characterized by migraine headache which is preceded or accompanied by a transient focal neurological phenomenon. (Human Disease Ontology, DOID_10024)
parathyroid hypoplasia: CHD7, SEMA3E, TBX1
  Developmental hypoplasia of the parathyroid gland. (Human Phenotype Ontology, HP_0000860)
honeycomb retinal degeneration: EFEMP1
elongated superior cerebellar peduncle: AHI1, CSPP1, INPP5E, NPHP1, TMEM216, TMEM67
  Increased length of the superior cerebellar peduncle. (Human Phenotype Ontology, HP_0011933)
normocytic anemia: ALDOA, BPGM, HK1, MYD88, RPS29, TPI1
post-angioplasty coronary artery restenosis: SERPIND1
increased serum bile acid concentration during pregnancy: ABCB4, ATP8B1
aplasia/hypoplastia of the eccrine sweat glands: EDA
  Absence or developmental hypoplasia of the eccrine sweat glands. (Human Phenotype Ontology, HP_0007592)
childhood onset short-limb short stature: COMP, FGFR3
duplication of the distal phalanx of the thumb: CANT1, KIF7, LMBR1
  Complete or partial duplication of the distal phalanx of the thumb. Depending on the severity, the appearance on x-ray can vary from a notched phalanx (the duplicated bone is almost completely fused with the phalanx), a partially fused appearance of the two bones, or two separate bones appearing side to side. (Human Phenotype Ontology, HP_0009612)
hypoplasia of the frontal lobes: BRAF, DHCR7, RNU4ATAC
  Underdevelopment of the frontal lobe of the cerebrum. (Human Phenotype Ontology, HP_0007333)
long upper lip: ARX, B3GALT6, DIS3L2
  Increased width of the upper lip. (Human Phenotype Ontology, HP_0011341)
absent specific antibody response: ADA
failure of eruption of permanent teeth: PTH1R
  Lack of tooth eruption of the secondary dentition. (Human Phenotype Ontology, HP_0006352)
triangular shaped phalanges of the 2nd finger: BMP2, BMPR1B, GDF5
  Triangular shaped phalanges of the 2nd finger. A triangular or so called delta shaped phalanx is a typical result after a bracket epiphysis of the affected phalanx. (Human Phenotype Ontology, HP_0009546)
bilateral cleft lip and palate: GLI2, PTCH1
  Cleft lip and cleft palate affecting both sides of the face. (Human Phenotype Ontology, HP_0002744)
abnormality of the aryepiglottic fold: EIF4A3
  An abnormality of the aryepiglottic fold. (Human Phenotype Ontology, HP_0008744)
malignant eosinophil proliferation: PDGFRB
moderately short stature: HOXD13, RUNX2, SLC39A13
  A moderate degree of short stature, more than -3 SD but not more than -4 SD from mean corrected for age and sex. (Human Phenotype Ontology, HP_0008848)
subglottic stenosis: FRAS1, FREM2, GRIP1, SNIP1, TBX3
triangular epiphyses of the middle phalanges of the hand: GDF5

Collection: HPO Gene-Disease Associations
